# GOMF_MONOATOMIC_CATION_CHANNEL_ACTIVITY

Organism: Mus musculus
Source: MSigDB 2026.2.Mm, GO molecular function

monoatomic cation channel activity

Members (324):
Kcnc4 Kcng2 Kcns2 Bnip1 Chrna3 Tmem38a Pkd1l3 Tmem175 Cngb1 Hcn4 Kcnf1 P2rx4 Scn5a Kcnh8 Grik4 Kcnj8 Stim2 Kcnn1 Scn2a Trpv2 Kcng3 Tmem109 Kcnk18 Kcnk2 Tmem150c
Calhm1 Grik3 Cacna1h Chrna1 Slc24a1 Kcnk3 Cacnb4 Cnga3 Kcnk10 Asic1 Kcnh4 Kcne5 Gria2 Cacna1d Kcna10 Scn4a Chrnb3 Kcnq1 Kcnj14 Cngb3 Catsper4 Kcnip2 Cacng2 Tmbim6 Kcnk13
Grin2c Kcnd3 Kcne1 Kcnab2 Atp5f1c Tmem63a Pex5l Kcng1 Trpv6 Scnn1g Scn3b Kcnn3 Tmem63c Cacna1e Ncs1 Kcnj10 Ano1 Scn3a Gria3 Calhm6 Grina Kcnmb1 Pkd1 Ryr1 Chrna6
Kcna1 Grin1 Kcna6 Scn2b Cnga4 Piezo1 Panx1 Kcnj2 Tpcn1 Lrrc55 Chrnd Itpr3 Sec61a1 Grin2d Chrna7 P2rx5 Oprm1 Kcnh6 Kcnn2 Trpc1 Ghitm Scnn1b Trpm2 Kcnd1 Kcnk9
Cacna1b Kcnj13 Asic2 Kcnt1 Scn9a Kcnj3 Itpr1 Kcne4 mt-Atp8 Kcnj16 Atp5pb Trpc2 Asic3 Trpa1 Cacna1a Kcnq2 Atp5mg Cacna2d2 Kcng4 Pkd2l2 Cacna1g Pkd2 Cacng7 Kcne2 Cacng8
Kcnq5 Ryr3 Kcnh1 Kcna7 Atp5pf Slc6a4 Cacna2d4 Hcn3 Trpm5 Orai1 Chrna4 Scn1a Otop1 Chrnb1 Trpc7 Calhm4 Trpv3 P2rx6 Abcc9 Cacng5 Slc24a4 Kcnh2 Cacnb1 Kcna2 Trpm7
Cnga2 Tpcn2 Catsper1 Atp5f1b Chrnb2 Nalcn Kcnu1 Grin3a Scn10a Mcoln2 Faim2 Slc24a5 Cacna2d1 Grik5 Cacna1c Htr3b Kcnc1 Calhm2 Htr1b Grm7 Scn8a Best2 Tmbim4 Ccdc51 Kcne3
Kcnh5 Chrna10 Kcnn4 Scn4b mt-Atp6 Cacna1i Trpm6 Kcnv2 Pkd2l1 Orai3 Tmem38b Cacnb3 Kcnv1 Trpv1 Kcnj15 Slc7a11 Abcc8 Tmem43 Kcnmb4 Trpv4 Tspoap1 Asic4 Panx3 Grin2a Catsper3
Tmc1 Kcna4 Kcnk4 Kcnmb3 Atp5pd Fxyd4 P2rx3 Kcns1 Rimbp2 Lrrc38 Kcnj1 Grik1 Kcnk16 Grin2b Tmem63b Kcnq3 Chrnb4 Trpm8 Mcu Gria1 Slc4a11 Unc80 Ano10 Grik2 Chrng
Kcnmb2 Stim1 Kcns3 Kcnb2 Chrna2 P2rx2 Cacng3 Trpc3 Cacng4 Cacna1s Trpc5 Tmco1 Slc24a2 Cnga1 Orai2 Cachd1 Hcn2 Ano9 Kcnk1 Tomm40 Calhm5 Atg5lrt Kcnc3 Slc24a3 Atp5f1e
Kcna5 P2rx1 Kcnj12 Psen1 Ryr2 Trpc4 Htr3a Mcoln1 Kcnk7 Kcnj6 Tmbim1 Kcnj9 Kcnk6 Cacnb2 Kcnh7 Ano6 Atp5po Hcn1 Trpv5 Kcnj11 Otop2 Tmem37 Kcnab3 Lrrc26 Trpm4
Mcoln3 Kcnj4 Kcnab1 Trpm3 Kcnma1 Itpr2 Pkd1l2 Trpm1 Scnn1a Trpc6 Kcnh3 Chrna9 Kcnk5 Atp5mf Grin3b Atp5me Calhm3 Piezo2 Kcnj5 Kcnc2 Otop3 Scn7a Atp5f1d Chrne Kcnq4
Chrna5 Asic5 Pkd1l1 Cacna2d3 Tmc2 Catsper2 Pkdrej Hvcn1 Kcnd2 Sting1 Kcnk12 Kcnt2 Kcnb1 Atp5mc1 Atp5f1a Cacna1f Kcna3 P2rx7 Scn11a Lrrc52 Aqp1 Cacng1 Gpm6a Snap25

Exact source: GO:0005261
